SPRR2G (Homo sapiens): relations recorded in curated interaction databases

SPRR2G interacts with ADAR (IntAct) [PMID 22810585]; AGRN (BioGRID) [PMID 29872149]; DAPK1 (IntAct/BioGRID) [PMID 29513927]; EGFR (BioGRID) [PMID 36736316]; PLEKHA4 (BioGRID) [PMID 31091453]; PTK6 (BioGRID) [PMID 36736316]; SUZ12 (BioGRID) [PMID 24457600].